Bonnevie-Ullrich Syndrome
Homo sapiens, DisGeNET, curated associations

UMLS: C1527168
Class: Disease or Syndrome

Associated genes (5):
- CAT (catalase): score 0.30; CTD; 1 papers
- GH1 (growth hormone 1): score 0.30; CTD; 1 papers
- NOS2 (nitric oxide synthase 2): score 0.30; CTD; 1 papers
- SOD1 (superoxide dismutase 1): score 0.30; CTD; 1 papers
- SOD2 (superoxide dismutase 2): score 0.30; CTD; 1 papers
